Compound: meclizine
Species: Homo sapiens
Database: DSigDB
Evidence: ChEMBL activity

Targets (3):
- CYP2D6 (cytochrome P450 family 2 subfamily D member 6 (gene/pseudogene))
- CYP2C9 (cytochrome P450 family 2 subfamily C member 9)
- CYP1A2 (cytochrome P450 family 1 subfamily A member 2)
